Organism: Mus musculus
Source: miEAA, miRBase Seed family mature

microRNAs (1):
- mmu-miR-12181-5p

microRNA set: UGAGGGU
